Organism: Mus musculus
Source: SMPDB, Enrichment Map gene sets
Note: members projected from human orthologs

Genes (17):
Acaca, Hibch, Acss1, Mcee, Dbt, Mlycd, Bckdha, Acadm, Echs1, Ldhal6b, Pcca, Acat1, Bckdhb, Dld, Abat, Pccb, Aldh6a1

Pathway: Malonic Aciduria
Identifier: SMP0000198
